# HOXD11 (homeobox D11)

Organism: Homo sapiens
Source: ChEA3 tissue library, all tissues
Content: genes co-expressed with the factor in samples of this tissue

Co-expressed genes (300):
HOXD10, HOXD9, AC009336.19, SP9, HOXC11, GFRAL, HOXD13, RPS8, HOXD4, RP6-24A23.6, PODNL1, IRS4, FOXC1, HMX1, ZNF703, CDKN2A, NAA10, HOXC4, RP11-6J24.3, ZFP14, LINC02693, SRM, TGFBR3L, TBX1, COPS7B,
MEOX2, ZBTB3, ZNF503, SAMD11, RAC3, SIX1, ADGRV1, DCTPP1, RPS7P13, DKK2, HOXA11, C1QBP, HOXD3, CDT1, HOXB6, RNF126, ISL2, MNX1, HOXC10, SCML1, HOXD8, NKX2-5, SF3A2, NKX2-4, NPPC,
HOXA5, SMC1A, MAZ, ZNF768, HOXA10, RPS4X, AXIN1, HES4, H2AX, GADD45GIP1, SENP3, PRC1, CDK16, GAL, HOXA9, ZNF580, MTA1, AMOT, CHCHD10, IRAK1, NME2, RP11-481K9.4, UBE2S, WDR5, JAG2,
LRP3, AC073135.3, RNF40, RPL27, NDUFAF8, ADRA1D, PNMA5, ABHD17AP4, HOXB9, SNRPA, NT5C3B, CSNK1E, KHSRP, BCOR, KLHL15, MTMR9LP, DDX54, PELP1, C5orf58, POLR2E, CALCB, RANBP1, RP11-87C12.2, PAPOLB, EPHA8,
PKMYT1, ZNF598, CHERP, GSC, MBD3, PIN4, MYBBP1A, RBM42, EXO1, CLPP, TMEM132E, MRPL12, FZD1, KDM5C, PRDM6, PARP1, FAM222A, MIF, ENTREP3, CYCSP45, MRPL36, HOXC12, TRIP6, EIF3J, PWP2,
DCXR, NKX2-8, EMILIN3, ZNF711, TCOF1, MRPS12, SOSTDC1, FOXM1, ALYREF, CDKN2C, SETD1A, RPL17-C18orf32, RRP1B, DNPH1, TICRR, CTU1, RPL19P14, NDUFAF2, RP11-475C16.1, HSPBP1, HOXA4, KDELR1, SNRPB, LRRC61, HCFC1,
ADRA2C, LIPI, RNASEH2A, FBXL19, WDR18, TRIM65, TRAP1, MRPL4, HOXC13, ATAD3A, TPRN, E2F1, UGT3A2, PPP5C, PLEKHH3, RPS2, CYCSP24, KIF26A, SLC33A2, LMNB2, RPS17, SLC25A10, NR2F2, SMARCD1, ADAMTS3,
PLS3, MRPS34, NCLN, PAX9, TEDC2, TBX2, POU4F2, TMEM250, HNRNPUL1, PROSER2, LRFN1, PKN3, PRCC, KIF7, PRELID1, B4GALT2, IRF2BP1, HOXA6, AHCY, TRIP13, PTBP1, ZMYND19, SLIRP, STUB1, COCH,
FBXO17, COMTD1, HOXA13, CTB-50L17.10, MLST8, INO80E, ANKS6, HOXD1, NT5DC2, ESPL1, RPS15, NR2F6, BRD2, ADCK2, RP11-134F2.7, CAPN15, RPL36, PHB2, SPEN, NRARP, SLC25A1, RNF187, EEF2, SCN4B, RRP1,
UQCC4, SNRPD3, TRAPPC2B, STRN4, PUSL1, SRCAP, MYBL2, U2AF2, ZNF282, SFXN4, POP7, SERBP1, CCDC86, TP73, MCM2, MCM4, RPS10, SLFN11, SAP30, GATC, CKB, NPAS1, DDX11, ICMT, PIP5K1A,
POLR2A, PDHA1, TLX3, DHX30, UBALD1, CDC42EP1, PSMG1, HOXB3, SCARF2, EMD, PTMAP1, SSRP1, EIF1AX, SYDE1, UBA2, RBBP7, PSMD8, POP1, TEDC1, GRWD1, WDR77, UBA1, SESN2, CENPV, HASPIN,
TWIST1, AKT1S1, GFOD3P, FKBP4, RP5-862P8.2, CDC25A, PDCD5, ZNF771, SLC2A4RG, PES1, RPL18, URB2, TBX18, SIGMAR1, ELP5, PROSER3, GTF3C1, PA2G4, CCT5, RPL29P12, PRRC2A, HOXA3, JTB, YBX1, RPF1
